enhanced osteoblast differentiation
Mus musculus, Mouse Genome Informatics, Mammalian Phenotype annotations of single-gene genotypes

increased ability or increased rate of production of skeletogenic cells that secrete osteoid, are capable of producing mineralized (hydroxyapatite) matrix, are located adjacent to or within osteoid tissue, and arise from the transformation of a preosteoblast cell

Identifier: MP:0011710
Parent terms: is a abnormal osteoblast differentiation

Genes whose perturbation gives this phenotype (15):
- Gsk3b (glycogen synthase kinase 3 beta): Gsk3b<tm1Jrw>/Gsk3b<+> PMID:17786208
- Fgfr3 (fibroblast growth factor receptor 3): Fgfr3<tm3.1Cxd>/Fgfr3<tm3.1Cxd> PMID:10587515
- Wwp1 (WW domain containing E3 ubiquitin protein ligase 1): Wwp1<tm1Lmat>/Wwp1<tm1Lmat> PMID:21809421
- Mir185 (microRNA 185): Mir185<em1Smoc>/Mir185<em1Smoc> PMID:30787286
- Tmem53 (transmembrane protein 53): Tmem53<em1Ikeg>/Tmem53<em1Ikeg> PMID:33824347
- Zfp467 (zinc finger protein 467): Zfp467<tm1.1(KOMP)Vlcg>/Zfp467<tm1.1(KOMP)Vlcg> PMID:33359894
- Ano5 (anoctamin 5): Ano5<em2Huyi>/Ano5<em2Huyi> PMID:34841576
- Axin2 (axin 2): Axin2<tm1Wbm>/Axin2<tm1Wbm> PMID:15790973
- Egfr (epidermal growth factor receptor): Egfr<tm2(EGFR)Wag>/Egfr<tm2(EGFR)Wag> PMID:12925580
- Cnn1 (calponin 1): Cnn1<tm1Tkhi>/Cnn1<tm1Tkhi> PMID:9893025
- Fgfr2 (fibroblast growth factor receptor 2): Fgfr2<tm3.1Cxd>/Fgfr2<+> PMID:18242159
- Cxxc5 (CXXC finger 5): Cxxc5<tm1Kych>/Cxxc5<tm1Kych> PMID:25633194
- Cebpb (CCAAT/enhancer binding protein beta): Cebpb<tm1.1Acle>/Cebpb<tm1.1Acle> PMID:19440205
- Naa10 (N(alpha)-acetyltransferase 10, NatA catalytic subunit): Naa10<tm1Jprk>/Naa10<tm1Jprk> PMID:25376646
- Tmem64 (transmembrane protein 64): Tmem64<Gt(SYA242)Byg>/Tmem64<Gt(SYA242)Byg> PMID:23395171
